# miR-34-5p

Organism: Drosophila melanogaster
Source: TargetScan Fly 7.2
Method: predicted from conserved seed matches in 3' UTRs; 8mer sites are usually the strongest, then 7mer-m8 and 7mer-A1

Predicted targets whose best site is 7mer-a1 (98):
Bsg, Cdk2, ced-6, CG10019, CG10359, CG10598, CG11122, CG11127, CG11168, CG11537, CG11658, CG12081, CG12991, CG13293, CG14561, CG15278, CG1544, CG15894, CG17075, CG17974, CG2608, CG3061, CG32206, CG3408, CG34461,
CG42240, CG42340, CG42750, CG4374, CG45263, CG46309, CG5742, CG6329, CG7611, CG7781, CG8389, CG8468, Cht7, cmpy, corto, Cpr97Eb, dan, Dap160, Dora, dpr1, dpy, Dyrk2, Ephrin, Epp, fend,
fwe, fz, G9a, grn, haf, Hcs, hid, hts, if, Klp98A, LanB2, Lap1, Lnk, Lst8, Mf, Mid1, mnb, mura, Myo95E, mys, nAChRalpha1, naz, NFAT, Nrg, nrv3,
otk, Patronin, Peritrophin-A, Plod, pot, pre-mod(mdg4)-N, promL, qsm, rdo, Reps, RSG7, Set8, SKIP, sktl, slf, Slob, Swim, Tace, Thor, ttv, Ubc6, Vha26, vib

Predicted targets whose best site is 7mer-m8 (31):
aspr CDK2AP1 CG2258 CG30391 CG32152 CG42324 CG43732 CG46306 CG6980 Cka Cpr49Ag Dok Hs3st-A kmr Kul mbf1 Mbs Mpc1 nAChRalpha6 nmo Oga OtopLa RhoGAP18B RhoGAP71E S6k
Sap30 Shawl Spt20 sqz trbl vkg

Predicted targets whose best site is 8mer (84):
lmgA, dlg1, AdamTS-A, Drep2, Larp4B, sona, chk, EcR, CG31922, CG10710, Dyrk3, slo, CG17124, Csgalnact, Pcl, Mur2B, yem, Root, CG15130, fz2, shakB, vex, stet, CG31687, CG14736,
NaCP60E, Tl, CG13511, spen, CG34159, Glut1, dysc, CadN, brp, ND-B18, babo, Dh31-R, CG13784, tutl, Hr4, Dmtn, CG42404, Achl, Su(z)12, prc, CG14669, Ssdp, CG43155, Golgin245, CG42260,
stw, Drp1, jing, porin, Glut4EF, Paip1, Arpc3A, Sema1a, wb, mri, Trf4-1, Nrx-IV, CG17816, CG45092, Eip74EF, TwdlX, Ypel, mew, CG44422, Dhit, RhoGAP100F, cysu, CG46307, Mgat1, CG31688,
luna, kkv, heca, CG42663, Task6, dtn, para, Nrk, Cad96Ca
